Organism: Homo sapiens
Source: Harmonizome
Chemical-gene interactions curated from literature

zardaverine: CDH2, GJA1, TJP1
  A pyridazinone derivative in which pyridazin-3(2H)-one is substituted at C-6 with a 4-(difluoromethoxy)-3-methoxyphenyl group. It is a phosphodiesterase inhibitor, selective for PDE3 and 4. (Chemical Entities of Biological Interest Ontology, CHEBI_46548)
perfluorodecalin: SLC22A2
  A fluorocarbon that is decalin in which every hydrogen is replaced by fluorine. Capable of dissolving large quantities of oxygen, it has been used as the basis of an artificial blood substitute. (Chemical Entities of Biological Interest Ontology, CHEBI_38848)
4-Chloromercuribenzenesulfonate: AKR1B10, AQP1, CLDN2, SLC5A6, TRPC5
isosteviol: GCG
N-substituted Glycines: ABCC1
4-methylimidazole: CYP2C9
  Imidazole substituted at position 4 by a methyl group. (Chemical Entities of Biological Interest Ontology, CHEBI_40035)
idraparinux: F10
physostigmine heptyl: ACHE, APP
oren gedoku to: IL10, IL1B, PTGS2
Ethanolamine: APOB, APOE, EGF, FGF1
fluorocitrate: ACO1, FTH1, TFRC
Hydrazines: FABP4, FASN, HIF1A, PPARG
  Hydrazine (diazane) and its substituted derivatives. (Chemical Entities of Biological Interest Ontology, CHEBI_24631)
KF58333: AKT1, ERBB2, RAF1
cyanopindolol: ADRB1, ADRB2, ADRB3, HTR1B
Aminoacetonitrile: AFP
alclofenac: CRP, HP, UGT2B7
  An aromatic ether in which the ether oxygen links an allyl group to the 4-position of (3-chlorophenyl)acetic acid.A non-steroidal anti-inflammatory drug, it was withdrawn from the UK market in 1979 due to concerns with its association with vasculitis and rash. (Chemical Entities of Biological Interest Ontology, CHEBI_31183)
2',5'-oligoadenylate: OAS1, RNASEL, SOD2
chlorfluazuron: CYP2B6, CYP2E1
  A benzoylurea insecticide that has formula C20H9Cl3F5N3O3. (Chemical Entities of Biological Interest Ontology, CHEBI_39370)
methoxyamine: APEX1, MPG, POLB
nitrocatechol: COMT
2-chloroaniline: AHR, MPO
2,3-Diphosphoglycerate: ARF6, BGLAP, PLD1, STS
boldine methine: PTAFR
L-826266: MAPK14, MAPK8, NFKB1, PTGER3
2-mercaptoacetate: GAL
4'-hydroxy-3'-methoxyacetophenone: TNF
chromium dinicocysteinate: INS, TNF
Tetrahydropapaveroline: ALDH2, IL1B, TNF
2-aminopyrimidine: CYP3A4, FMO1, MGST1
idrapril: ACE

Collection: CTD Gene-Chemical Interactions
